Organism: Saccharomyces cerevisiae S288C
Source: Gene Ontology annotations
Aspect: molecular function
Evidence codes: IEA electronic annotation

Genes annotated directly (1):
- ERG7 (lanosterol synthase ERG7): enables, IEA

Further genes annotated to more specific terms (19):
- ARO7 (chorismate mutase ARO7)
- CBF5 (pseudouridine synthase CBF5)
- DEG1 (pseudouridine synthase DEG1)
- GPM1 (phosphoglycerate mutase GPM1)
- GPM2 (phosphoglycerate mutase family protein GPM2)
- GPM3 (phosphoglycerate mutase family protein GPM3)
- PCM1 (phosphoacetylglucosamine mutase PCM1)
- PGM1 (phosphoglucomutase PGM1)
- PGM2 (phosphoglucomutase PGM2)
- PRM15 (phosphoribomutase PRM15)
- PUS1 (pseudouridine synthase PUS1)
- PUS2 (pseudouridine synthase PUS2)
- PUS4 (pseudouridine synthase PUS4)
- PUS5 (pseudouridine synthase PUS5)
- PUS6 (pseudouridine synthase PUS6)
- PUS7 (pseudouridine synthase PUS7)
- PUS9 (pseudouridine synthase PUS9)
- RIB2 (bifunctional DRAP deaminase/tRNA pseudouridine synthase RIB2)
- SEC53 (phosphomannomutase SEC53)

GO term: intramolecular transferase activity
Catalysis of the transfer of a functional group from one position to another within a single molecule.
Identifier: GO:0016866
Synonyms: mutase activity
Parent terms: is a isomerase activity
Child terms with annotated genes: chorismate mutase activity (1); pseudouridine synthase activity (10); intramolecular phosphotransferase activity (8); oxidosqualene cyclase activity (1)
